# lectin-induced modified bacterial internalization

Organism: Dictyostelium discoideum
Source: Gene Ontology annotations
Aspect: biological process
Evidence codes: IDA direct assay

The process in which an organism effects a change in the structure or function of a symbiont organism, mediated by secretion of lectins which bind to the bacterial surface. The symbiont is defined as the smaller of the organisms involved in a symbiotic interaction.

Genes annotated directly (2):
- dscA-1 (discoidin I, A chain): involved in, IDA PMID:30049880
- dscA-2 (discoidin I, A chain): involved in, IDA PMID:30049880

Identifier: GO:0106136
Synonyms: LIMBI
Parent terms: is a biological process involved in interaction with symbiont
